# MP:0005122 increased circulating thyroid-stimulating hormone level

Organism: Mus musculus
Source: Enrichr library MGI Mammalian Phenotype 2017
Set type: genes associated with a phenotype

Genes (12):
Tg, Ncoa1, Foxe1, Dio3, Hoxa5, Duox2, Dio2, Tshr, Thra, Nkx2-1, Pax8, Tpo
